# HAP1 (Hap1p)

Organism: Saccharomyces cerevisiae
Source: ChIP-Atlas target genes
Method: ChIP-seq peaks within 1 kb of the transcription start site, averaged over public experiments; at most 1,000 genes are listed

Genes ranked by mean peak score (528):
UTR5, MTC7, HYP2, ANP1, YLR162W, YLR161W, YLR159W, YLR156W, RRT15, YPR063C, ROX1, QCR6, PHO4, ERG25, SDS23, OLE1, NAT4, MOT3, CYC1, YNG1, CYT1, HOR7, YHR007C-A, ERG11, PUT4,
CIN1, SPT8, ERG3, SOD2, ANB1, SUE1, NDE1, HMX1, ENT2, HMG1, ERG1, YEL025C, RIP1, NDL1, HAP1, ERG5, YNR077C, YLR159C-A, YLR157C-C, YLR156C-A, YLR154C-H, YOR316C-A, FAA1, LSM5, FTR1,
HAP4, YEH1, PUF3, YOL103W-A, YLR256W-A, YGR038C-A, SFK1, ASK1, YPR158C-C, YPR137C-A, YPL257W-B, YPL257W-A, YOL103W-B, YML040W, YML039W, YLR227W-A, YLR157C-B, YLR157C-A, YJR027W, YJR026W, YGR027W-A, YER138C, YER137C-A, YDR365W-A, YDR261C-D,
YDR261C-C, YAR010C, TPO1, YGR035W-A, YGR035C, CAX4, JEN1, NAB3, GUP2, COA2, YML054C-A, CYB2, YKL096C-B, CWP2, TEC1, PDR16, RIM4, TAH1, MRX21, QCR7, APA2, PAR32, DLD1, SOD1, ADO1,
YAP1, ERG6, YJL047C-A, UBX6, YDR524C-B, SNA2, RBA50, YHB1, ZEO1, SHR5, MDY2, THI5, THI12, CTT1, PKH1, IZH1, YOR032W-A, HMS1, FAS1, PHM7, COT1, RAD14, ERG2, HOG1, CCW12,
OSH7, YHR050W-A, COX6, VHR1, RGI2, LSB6, GSH1, PTH1, GPI16, ERG9, MGA1, ALD6, RCF2, SLS1, RRN5, PUT1, YER138W-A, GAT1, FRS2, YFL068W, YER190C-B, YER053C-A, ECM22, CAR1, FAA4,
COA6, ARE2, YPR158W-A, YOR142W-A, YMR051C, YML045W-A, YGR161C-C, YER159C-A, YDR316W-A, YDR098C-A, YBR012W-A, YMR247W-A, RKR1, ECM11, YMR050C, YER160C, YJL028W, YJL027C, VPS53, RNR2, YBL111C, YIH1, PEX25, YOR142W-B, QCR9,
YBL029C-A, TMA17, YGR161C-D, YBR012W-B, AQY1, NOP15, CYB5, MSN2, CCS1, YHR219W, YOR192C-C, YJU3, MBR1, OYE3, DAP1, YPR158C-D, LAF1, YHR218W, YPR158W-B, SOL4, YBL029W, YJR115W, RSM7, RRP42, ERG13,
PMP3, YHL049C, YJR028W, RHB1, AAC1, PSP1, YPR137C-B, YNL054W-A, YLR227W-B, YML133C, YGR050C, FMP48, YGR266W, MES1, YHR214C-C, YHR214C-B, YGR038C-B, DCD1, CRP1, YDR098C-B, GLC7, COX13, YDR365W-B, YME2, YBL044W,
ECM13, COR1, YML045W, YDR316W-B, FET3, YOR192C-B, YER189W, YKR041W, SCM4, UTH1, YJR029W, YGR027W-B, HIT1, PTR2, PCL2, YLR326W, RPL38, UTR4, UBC6, CYC7, CYC3, COX7, HSU1, GTT2, FKS1,
AEP2, YDR034C-D, YDR034C-C, TSA1, COX26, YLR410W-B, YGR161W-B, YFL002W-A, YCL019W, TOS8, YDR210W-B, TIM23, SPO24, TMA10, NMA1, TYE7, PIC2, YRF1-4, MET17, HRI1, YCL021W-A, YDR210W-A, YHL050C, SED1, ISU1,
GIP3, MNN4, YIL060W, SNP1, USV1, YHR054C, RAD16, PUS2, MRH4, CYC8, NDJ1, ESF1, YLR410W-A, ADR1, CUP1-2, CUP1-1, PGA2, LSM7, ALF1, YFL066C, STL1, COX5A, COG5, YGR161W-A, YFL002W-B,
YCL020W, CLD1, COS111, YEL077C, SKM1, HFA1, ERG12, YPR203W, YFL065C, ADI1, YPR202W, YFL064C, YPR148C, SDH9, NCE102, YFL067W, ADH1, CPP2, CPP1, MNN2, YLR035C-A, YGR067C, YOR1, PXR1, YAP1802,
MPC3, ERG10, ACC1, YRF1-8, YRF1-7, YRF1-6, YRF1-5, YRF1-3, YRF1-2, YRF1-1, RPL14B, CRM1, YPR145C-A, SNU56, PET9, AMD2, AAC3, YMR272W-B, SCS7, GUT2, CPD1, HAT2, NCA3, ASF1, SUN4,
RSB1, SNF11, IPT1, MDJ1, HSP12, SOM1, PRB1, YDR261W-A, PIR3, PIR1, DDR2, YLR108C, LEU2, IMD2, AHP1, YLR154C-G, EFT2, EFT1, ATO3, PMU1, PGM2, PGM1, SPO73, ACA1, PCL5,
PDR1, ERG4, TOM40, MSH4, YHR033W, YOR192C-A, PEX27, ATF2, CTR3, YLR464W, YEL076C-A, YEL076C, YEL075C, YCR108C, IMP2', SRP40, EXG1, COX8, UIP3, ERG29, YGR109W-B, YGR109W-A, YNL054W-B, FCY2, CLB6,
YOR302W, CPA1, YAP7, RPS7A, RKI1, YIL082W-A, CAB2, PCM1, PCK1, MAM3, GPD2, GPD1, YLR462W, YJL225C, YIL177C, TIM9, SOH1, SCS3, NSG2, MET13, CUZ1, PGA3, YLL066C, TAR1, SUT2,
ERG26, YGL007C-A, PMA1, UFD1, YLL067C, YAR009C, SRB2, NCP1, SNQ2, YDR261W-B, THO1, GPP2, YOL166W-A, IES6, GLY1, TPO2, UME6, VHR2, YDR262W, MDG1, APC1, HPA2, SEG1, PDR15, FRE1,
CRR1, YHR213W, YHR212W-A, VID24, CUP9, YNL284C-B, YNL284C-A, RFS1, REG2, NRG2, MCR1, CIR2, RIT1, RAS2, PHO23, SAR1, MIR1, ERG28, BNA2, YPC1, YMR001C-A, YBR182C-A, SMT3, SMP1, MIX17,
GNP1, CDC5, AIM34, YMR265C, YML100W-A, YBL112C, TSL1, RSN1, CUE4, DSF1, YMR046C, YMR045C, YBL005W-B, YBL005W-A, GID8, GAT2, COX12, ZWF1, YER034W, UBP10, SWT21, SML1, RPS1A, GIC2, EDC2,
CMP2, YOR394C-A, CBF2, YKR045C, SEC62, EEB1, SOR2, SOR1, YPR204W, YDR222W, YCT1, STP4, SIT4, PPX1, ICS2, YBR053C, RGT1, YOR342C, CIN5, YDC1, WHI5, LPX1, COX15, YOL155W-A, GCD6,
CMR3, SUR1, LCL1
